Organism: Homo sapiens
Source: Enrichr library Elsevier Pathway Collection
Set type: genes taking part in a curated pathway
Resource: http://www.transgene.ru/disease-pathways/

Genes (13):
- GNAS (GNAS complex locus)
- KNG1 (kininogen 1)
- GNA12 (G protein subunit alpha 12)
- NOS3 (nitric oxide synthase 3)
- PDPK1 (3-phosphoinositide dependent protein kinase 1)
- BDKRB1 (bradykinin receptor B1)
- GNAI3 (G protein subunit alpha i3)
- BDKRB2 (bradykinin receptor B2)
- AKT1 (AKT serine/threonine kinase 1)
- GNAI2 (G protein subunit alpha i2)
- GNA13 (G protein subunit alpha 13)
- GNAQ (G protein subunit alpha q)
- GNAI1 (G protein subunit alpha i1)

Gene list: BDKRB1/2 -> Vasodilation
